albuminuria
Rattus norvegicus, Rat Genome Database, Mammalian Phenotype annotations

presence of excess albumin in the urine

Identifier: MP:0002871
Synonyms: increased albumin excretion; increased urine albumin level
Parent terms: is a increased urine protein level

Genes whose perturbation gives this phenotype (20):
- Btg2 (BTG anti-proliferation factor 2): PMID:23817491
- Chi3l1 (chitinase 3 like 1): PMID:23460292
- Chit1 (chitinase 1): PMID:23460292
- Ctns (cystinosin, lysosomal cystine transporter): PMID:35695380
- Etnk2 (ethanolamine kinase 2): PMID:23460292
- Fmod (fibromodulin): PMID:23817491
- Gpr37l1 (G protein-coupled receptor 37-like 1): PMID:23460292
- Ipo9 (importin 9): PMID:23460292
- Lepr (leptin receptor): PMID:11500530; PMID:20159938
- Lgr6 (leucine-rich repeat-containing G protein-coupled receptor 6): PMID:23460292
- Mybph (myosin binding protein H): PMID:23460292
- Nr4a1 (nuclear receptor subfamily 4, group A, member 1): PMID:24722447
- Optc (opticin): PMID:23817491
- Plekha6 (pleckstrin homology domain containing A6): PMID:23460292
- Prelp (proline and arginine rich end leucine rich repeat protein): PMID:23817491
- Ptprv (protein tyrosine phosphatase, receptor type, V): PMID:23460292
- Ren (renin): PMID:23817491
- Rnpep (arginyl aminopeptidase): PMID:23460292
- Sox13 (SRY-box transcription factor 13): PMID:23460292
- Syt2 (synaptotagmin 2): PMID:23460292
